Organism: Homo sapiens
Source: miEAA, GO Annotations indirect mature

microRNAs (12):
hsa-miR-181a-5p, hsa-miR-181b-5p, hsa-miR-181c-5p, hsa-miR-181d-5p, hsa-miR-26b-5p, hsa-miR-3116, hsa-miR-4317, hsa-miR-4761-5p, hsa-miR-6514-3p, hsa-miR-661, hsa-miR-6894-3p, hsa-miR-7978

microRNA set: maintenance of granzyme B location in T cell secretory granule (GO:0033382)
